Organism: Homo sapiens
Source: Harmonizome dataset DisGeNET Gene-Disease Associations
Set type: disease
Association: gene-disease associations curated from genetic association studies
Measurement: genetic association by data aggregation from genome-wide association and other genetic association studies

Genes (12):
- CSH1 (chorionic somatomammotropin hormone 1)
- CSH2 (chorionic somatomammotropin hormone 2)
- NOS3 (nitric oxide synthase 3)
- ANPEP (alanyl aminopeptidase, membrane)
- SLC20A2 (solute carrier family 20 member 2)
- MMP9 (matrix metallopeptidase 9)
- GCM1 (GCM transcription factor 1)
- BMP7 (bone morphogenetic protein 7)
- CSHL1 (chorionic somatomammotropin hormone like 1)
- LAMA1 (laminin subunit alpha 1)
- MFN2 (mitofusin 2)
- ATG7 (autophagy related 7)

Gene set: Placental Abnormalities (Excl Neoplasms)
Link: https://www.disgenet.org/browser/0/1/0/C0852262
